purine nucleotide binding
Escherichia coli K-12, Gene Ontology annotations

Binding to a purine nucleotide, a compound consisting of a purine nucleoside esterified with (ortho)phosphate.

Identifier: GO:0017076
Parent terms: is a nucleotide binding
Child terms with annotated genes: guanyl nucleotide binding (68); adenyl nucleotide binding (399); purine deoxyribonucleotide binding (1); purine ribonucleotide binding (376)
Aspect: molecular function
Further genes annotated only to more specific terms: 448
Evidence codes: IEA electronic annotation; IPI physical interaction

Genes annotated directly (1):
- pck (phosphoenolpyruvate carboxykinase (ATP)): enables, IEA

Complexes and other annotated entities (1):
- Ribonucleoside-diphosphate reductase 1 complex: enables, IPI PMID:9395490
